Organism: Homo sapiens
Source: miEAA, miRTarBase mature

microRNAs (18):
- hsa-miR-155-5p
- hsa-miR-26b-5p
- hsa-miR-3116
- hsa-miR-3187-3p
- hsa-miR-3190-5p
- hsa-miR-335-5p
- hsa-miR-4438
- hsa-miR-448
- hsa-miR-4495
- hsa-miR-4529-5p
- hsa-miR-455-5p
- hsa-miR-6516-3p
- hsa-miR-661
- hsa-miR-6807-5p
- hsa-miR-6872-3p
- hsa-miR-7151-3p
- hsa-miR-8064
- hsa-miR-8485

microRNA set: CD36
